# Adenosarcoma of the uterus

Organism: Homo sapiens
Source: Enrichr library Rare Diseases AutoRIF Gene Lists
Set type: genes associated with a disease
Resource: https://amp.pharm.mssm.edu/geneshot/

Genes (26):
MED12, CHIA, TP53, GAN, ERBB2, KMT2C, SGK1, GNAS, NODAL, UBC, TERT, PTS, CDK4, DROSHA, SRI, MYBL1, GAL, FGFR2, ATRX, MDM2, WT1, MKI67, INHA, HMGA2, DICER1,
AHR
